# autosomal recessive nonsyndromic deafness 99

Organism: Rattus norvegicus
Source: Rat Genome Database disease ontology annotations
Evidence codes: ISO sequence orthology

An autosomal recessive nonsyndromic deafness characterized by prelingual, severe to profound sensorineural hearing loss without vestibular dysfunction that has material basis in homozygous or compound heterozygous mutation in the TMEM132E gene on chromosome 17q12.

Genes annotated directly (1):
- Tmem132e (transmembrane protein 132E): ISO from OMIM; ISO from ClinVar PMID:25741868

Identifier: DOID:0111634
Synonyms: autosomal recessive deafness 99; DFNB99; HEARING LOSS, AUTOSOMAL RECESSIVE 99
Parent terms: is a autosomal recessive nonsyndromic deafness
